cytosol (GO:0005829)
Rattus norvegicus, miEAA, GO Annotations indirect mature

microRNAs (110):
- rno-let-7a-5p
- rno-let-7b-5p
- rno-let-7c-5p
- rno-let-7d-3p
- rno-let-7d-5p
- rno-let-7e-5p
- rno-let-7i-5p
- rno-miR-1-3p
- rno-miR-101a-3p
- rno-miR-106b-5p
- rno-miR-107-3p
- rno-miR-10b-5p
- rno-miR-122-5p
- rno-miR-124-3p
- rno-miR-128-3p
- rno-miR-129-5p
- rno-miR-130b-3p
- rno-miR-132-3p
- rno-miR-133a-3p
- rno-miR-133a-5p
- rno-miR-133b-3p
- rno-miR-133b-5p
- rno-miR-134-5p
- rno-miR-135a-5p
- rno-miR-138-5p
- rno-miR-139-5p
- rno-miR-140-5p
- rno-miR-141-3p
- rno-miR-143-3p
- rno-miR-144-3p
- rno-miR-145-5p
- rno-miR-146a-5p
- rno-miR-146b-5p
- rno-miR-15b-5p
- rno-miR-16-5p
- rno-miR-17-5p
- rno-miR-181a-5p
- rno-miR-181b-5p
- rno-miR-181d-3p
- rno-miR-185-5p
- rno-miR-18a-5p
- rno-miR-192-5p
- rno-miR-195-5p
- rno-miR-199a-5p
- rno-miR-19b-3p
- rno-miR-200a-3p
- rno-miR-200a-5p
- rno-miR-200b-3p
- rno-miR-200b-5p
- rno-miR-200c-3p
- rno-miR-200c-5p
- rno-miR-203a-3p
- rno-miR-206-3p
- rno-miR-21-3p
- rno-miR-21-5p
- rno-miR-212-3p
- rno-miR-214-3p
- rno-miR-215
- rno-miR-216a-5p
- rno-miR-218a-5p
- rno-miR-221-3p
- rno-miR-222-3p
- rno-miR-223-3p
- rno-miR-23a-3p
- rno-miR-23b-3p
- rno-miR-23b-5p
- rno-miR-24-3p
- rno-miR-25-3p
- rno-miR-26a-5p
- rno-miR-26b-5p
- rno-miR-27a-5p
- rno-miR-290
- rno-miR-292-5p
- rno-miR-293-5p
- rno-miR-29a-3p
- rno-miR-29b-1-5p
- rno-miR-29b-3p
- rno-miR-29c-3p
- rno-miR-30a-5p
- rno-miR-30b-5p
- rno-miR-30c-1-3p
- rno-miR-30c-5p
- rno-miR-30e-5p
- rno-miR-320-3p
- rno-miR-324-5p
- rno-miR-328a-3p
- rno-miR-335
- rno-miR-338-3p
- rno-miR-34a-5p
- rno-miR-350
- rno-miR-351-3p
- rno-miR-351-5p
- rno-miR-374-5p
- rno-miR-378a-3p
- rno-miR-378a-5p
- rno-miR-382-5p
- rno-miR-384-5p
- rno-miR-429
- rno-miR-433-3p
- rno-miR-450a-5p
- rno-miR-494-3p
- rno-miR-499-5p
- rno-miR-542-3p
- rno-miR-676
- rno-miR-7a-5p
- rno-miR-7b
- rno-miR-92a-3p
- rno-miR-93-5p
- rno-miR-98-5p
- rno-miR-9a-5p
